Gene list: respiratory failure
Species: Mus musculus (genes given as human orthologs)
Database: Harmonizome dataset MPO Gene-Phenotype Associations
Description: A lung disease characterized by inadequate gas exchange by the respiratory system. (Human Disease Ontology, DOID_11162)
Link: http://www.informatics.jax.org/searches/Phat.cgi?id=MP:0001953
Set type: phenotype
Association: gene-phenotype associations from phenotyping studies of knockout mice
Measurement: association by various assays depending on phenotype

Genes (147):
ABCA3 ACAN ADAM17 ADRA2B ATF2 ATOH1 ATP1A2 ATP2A1 BAG6 BMPER CACNA1A CADPS CAPRIN1 CARM1 CCN2 CEBPA CELSR3 CLCN7 CLIP3 CLP1 COL11A1 COL27A1 CRPPA CUX1 DBX1
DHCR7 DPH1 ECEL1 EGFR EIF4E2 ELK3 EP300 EPAS1 ERBB2 ERBB3 FBXO45 FENDRR FGF9 FGFR2 FLNC FOXC1 FOXG1 FOXM1 FST GLCE GNB1 HAT1 HELLS HHIP HOXA1
HSPA5 HSPG2 IGF1 IGF1R IGF2R IHH INPP5D INSM1 ISL2 ITGB4 JARID2 JMJD6 KIF1B LGR5 LMNB1 LMNB2 LRP2 LRP4 LYZ MADD MAFB MAPK6 MAPK8IP3 MEG3 MET
MIA3 MORF4L1 MUSK MYCN MYF5 MYL11 MYOG NDST1 NELL1 NFIB NKX2-1 NMNAT2 NR3C1 NRG1 NUBP1 OLIG3 PAX6 PBX3 PCMT1 PDGFA PDGFB PDGFRA PDPN PHF14 PHOX2B
PKDCC PKHD1 POLB POU3F1 PRDM16 PTH1R PTHLH RAF1 RIPPLY2 ROBO1 RSPO2 RUNX2 RYR1 SFN SFTPB SKOR2 SLC12A5 SLC17A6 SLC23A2 SLC32A1 SLC5A3 SLC5A7 SNAP25 SNX5 SOX10
SOX5 SOX6 SP3 STIM1 TBCE TBX1 TCF21 TCOF1 TH TIE1 TLX3 TMEM38B TMTC3 TOP2B TRPS1 UNCX WNT5A WNT7B XRCC2 YBX1 YY1 ZEB1
